Organism: Homo sapiens
Source: DGIdb

Targets (7):
- ACE (angiotensin I converting enzyme): inhibitor; ChEMBL
- AHR (aryl hydrocarbon receptor): DTC
- AR (androgen receptor): DTC
- GAA (alpha glucosidase): DTC
- HSD17B10 (hydroxysteroid 17-beta dehydrogenase 10): DTC
- NFE2L2 (NFE2 like bZIP transcription factor 2): DTC
- VDR (vitamin D receptor): DTC

Compound: CARBARIL
